Ser-tRNA(Ala) deacylase activity
Sus scrofa, Gene Ontology annotations

Catalysis of the hydrolysis of misacylated Ser-tRNA(Ala).

Identifier: GO:0002196
Parent terms: is a aminoacyl-tRNA deacylase activity
Aspect: molecular function
Evidence codes: IBA biological aspect of ancestor; IEA electronic annotation

Genes annotated directly (2):
- AARS1 (alanyl-tRNA synthetase 1): enables, IEA
- AARSD1 (alanyl-tRNA synthetase domain containing 1): enables, IBA; IEA
